Organism: Homo sapiens
Source: LncTarD

Positively regulated targets (1):
- HDAC9 (histone deacetylase 9): Esophagus squamous cell carcinoma, ceRNA(miR-30d-5p), cell proliferation(+);cell migration(+);cell invasion(+);epithelial to mesenchymal transition(+);tumor growth(+); PMID 33079409

Regulator (lncRNA or gene): LOC440173
